cr2
Homo sapiens, Harmonizome dataset GeneRIF Biological Term Annotations

complement component (3d/Epstein Barr virus) receptor 2. This gene encodes a membrane protein, which functions as a receptor for Epstein-Barr virus (EBV) binding on B and T lymphocytes. Genetic variations in this gene are associated with susceptibility to systemic lupus erythematosus type 9 (SLEB9). Alternatively spliced transcript variants encoding different isoforms have been found for this gene.[provided by RefSeq, Sep 2009] (NCBI Entrez Gene Database, 1380)

Set type: biological term
Association: gene-biological term associations from literature-supported statements describing functions of genes
Measurement: association by literature curation

Genes (10):
ANXA5, C3, CEBPB, CR1, CR2, FCGR2B, NCOA1, RAF1, RBPJ, STAT3
